Autoamputation
Homo sapiens, Human Phenotype Ontology gene annotations

Auto-amputation is the spontaneous detachment of an appendage from the body due to long standing pathology.

Identifier: HP:0001218
Parent terms: is a Abnormality of limbs
Child terms with annotated genes: Autoamputation of foot (2); Autoamputation of digits (14)

Genes with this phenotype in their diseases (2):
- RAB7A (RAB7A, member RAS oncogene family): Charcot-Marie-Tooth disease type 2B (OMIM:600882)
- SLURP1 (secreted LY6/PLAUR domain containing 1): Mal de Meleda (ORPHA:87503, frequent)

Further genes annotated to more specific terms (15):
- ATL1 (atlastin GTPase 1)
- GJB2 (gap junction protein beta 2)
- KIF1A (kinesin family member 1A)
- KRT1 (keratin 1)
- MPV17 (mitochondrial inner membrane protein MPV17)
- NTRK1 (neurotrophic receptor tyrosine kinase 1)
- RETREG1 (reticulophagy regulator 1)
- SCN9A (sodium voltage-gated channel alpha subunit 9)
- SPTLC1 (serine palmitoyltransferase long chain base subunit 1)
- SPTLC2 (serine palmitoyltransferase long chain base subunit 2)
- TGM1 (transglutaminase 1)
- TREX1 (three prime repair exonuclease 1)
- TRPV3 (transient receptor potential cation channel subfamily V member 3)
- VPS33B (VPS33B late endosome and lysosome associated)
- WNK1 (WNK lysine deficient protein kinase 1)
